# PTPN3

Organism: Homo sapiens
Source: miEAA, miRTarBase mature

microRNAs (26):
- hsa-miR-6818-3p
- hsa-miR-21-5p
- hsa-miR-16-5p
- hsa-miR-4710
- hsa-miR-6815-5p
- hsa-miR-603
- hsa-miR-4801
- hsa-miR-7854-3p
- hsa-miR-329-3p
- hsa-miR-1294
- hsa-miR-3941
- hsa-miR-5699-3p
- hsa-miR-8485
- hsa-miR-4421
- hsa-miR-125a-3p
- hsa-miR-4684-5p
- hsa-miR-593-3p
- hsa-miR-377-5p
- hsa-miR-6748-3p
- hsa-miR-103a-3p
- hsa-miR-6865-5p
- hsa-miR-6134
- hsa-miR-432-5p
- hsa-miR-6895-3p
- hsa-miR-4731-3p
- hsa-miR-362-3p
